GO term: short-chain fatty acyl-CoA dehydrogenase activity
Species: Caenorhabditis elegans
Database: Gene Ontology annotations
Description: Catalysis of the reaction: a short-chain 2,3-saturated fatty acyl-CoA + H+ + oxidized [electron-transfer flavoprotein] = a short-chain (2E)-enoyl-CoA + reduced [electron-transfer flavoprotein]. A short-chain fatty acid has an aliphatic tail containing fewer than 6 carbons.
Identifier: GO:0016937
Synonyms: short-chain acyl CoA dehydrogenase; short-chain-acyl-CoA dehydrogenase activity
Parent terms: is a acyl-CoA dehydrogenase activity
Child terms with annotated genes: short-chain 2-methyl fatty acyl-CoA dehydrogenase activity (3); 3-methylbutanoyl-CoA dehydrogenase activity (2)
Aspect: molecular function
Evidence codes: IEA electronic annotation

Genes annotated directly: enables, IEA (5):
- acdh-1 (Short/branched chain specific acyl-CoA dehydrogenase, mitochondrial)
- acdh-10 (putative medium-chain specific acyl-CoA dehydrogenase 10, mitochondrial)
- acdh-3 (Short/branched chain specific acyl-CoA dehydrogenase, mitochondrial)
- acdh-8 (medium-chain acyl-CoA dehydrogenase)
- ivd-1 (Isovaleryl-CoA dehydrogenase, mitochondrial)

Further genes annotated to more specific terms (2):
acdh-6, acdh-9
